Organism: Homo sapiens
Source: Harmonizome dataset HMDB Metabolites of Enzymes
Set type: metabolite
Association: protein-metabolite associations by manual literature curation
Measurement: association by literature curation

Genes (77):
ATP8B4 ARFGAP1 PLSCR3 LYPLA1 PCTP CEPT1 ATP10A SGMS1 PLA2G2A PLA2G6 PLA2G4A PLA2G2C PLA2G12B ATP9A LPCAT2 PLA2G2E APOA5 ATP8B1 BDH1 PLA2G4C PLA2G12A ATP8A1 PCYT1B PLA2G4D PEBP1
ATP10D ATP10B ATP11C ABCB4 PLA2G15 ATP8A2 PLA2G2D SCGB1A1 PLCD3 PTDSS1 ATP11B PITPNA LPCAT1 PLD4 LPCAT3 PLSCR2 PLA2G4F LYPLA2 PEMT PLA2G5 PITPNM1 PITPNM2 PLA2G1B PLD1 PLD3
PLA2G3 PLSCR4 PLA2G2F CHKA MOGAT2 CLC LCAT PCYT1A PITPNM3 ATP8B2 PLA2G4E PLA2G10 PLD6 ATP11A PEBP4 PITPNB PNPLA6 CHPT1 PLTP PLA2G4B PLB1 PLSCR1 PLSCR5 ATP8B3 LRAT
PLD2 SGMS2

Gene set: PC(16:1(9Z)/15:0)
Link: http://www.hmdb.ca/metabolites/HMDB08000
